# mitocytosis

Organism: Gallus gallus
Source: Gene Ontology annotations
Aspect: biological process
Evidence codes: IBA biological aspect of ancestor; IEA electronic annotation

A migrasome-mediated selective removal of damaged mitochondria process that maintains mitochondrion homeostasis in migrating cells.

Genes annotated directly (2):
- EPCIP (exosomal polycystin 1 interacting protein): involved in, IBA; IEA
- PKD1 (polycystin 1, transient receptor potential channel interacting): involved in, IEA

Identifier: GO:0160040
Parent terms: is a mitochondrion distribution; is a establishment of mitochondrion localization; is a migracytosis
